# Large cell neuroendocrine carcinoma

Organism: Homo sapiens
Source: DisGeNET, all sources
Class: Neoplastic Process

Score below 0.1, mostly text-mined (91):
TP53, SCLC1, CD274, KIT, TTF1, KRAS, NCAM1, SYP, EGFR, STK11, NKX2-1, ALK, AR, ASCL1, CCND1, BCL2, CDKN2A, CDX2, CHGA, ELK3, EPHB1, MTOR, PAX5, SLC6A2, TP63,
NAPSA, KEAP1, DLL3, H3P10, AKT2, ALDH1A1, APC, APOA1, ADGRB3, BDNF, BRCA1, BRAF, CKB, CTNNB1, ENO2, ENO3, EPHA3, ERBB2, EWSR1, FGFR2, FOLH1, FYN, GLI1, HES1, IDH2,
INSM1, ISL1, KIF5B, KRT5, KRT6A, KRT16, KRT19, STMN1, LGALS3BP, MCAM, MEN1, KITLG, MGMT, CD99, NNAT, NTRK2, PEBP1, PDGFRA, PGK1, POMC, RB1, ROS1, RPE65, SDHD, SLC3A2,
SMARCB1, UCHL1, UVRAG, VIL1, KL, YAP1, NES, CKAP4, UBE2C, SYNM, FOXP3, KRT40, SIK1, NUTM1, SFTA2, SIK1B

UMLS: C1265996
